GO term: DNA replication termination region
Species: Escherichia coli K-12
Database: Gene Ontology annotations
Description: A chromosomal region that contains fork pausing elements influencing the progression and merging of DNA replication forks.
Identifier: GO:0097047
Synonyms: TER
Parent terms: is a cellular anatomical structure; part of chromosome
Aspect: cellular component
Evidence codes: IDA direct assay

Genes annotated directly (1):
- matP (macrodomain Ter protein): located in, IDA PMID:18984159
